Organism: Homo sapiens
Source: Enrichr library UK Biobank GWAS v1
Set type: genes mapped to variants associated with a trait
Resource: https://www.ukbiobank.ac.uk/tag/gwas/

Genes (35):
- ADAMTS7 (ADAM metallopeptidase with thrombospondin type 1 motif 7)
- AGPAT4 (1-acylglycerol-3-phosphate O-acyltransferase 4)
- APOE (apolipoprotein E)
- CCDC97 (coiled-coil domain containing 97)
- CDH13 (cadherin 13)
- CDKN2B (cyclin dependent kinase inhibitor 2B)
- CELSR2 (cadherin EGF LAG seven-pass G-type receptor 2)
- COL4A1 (collagen type IV alpha 1 chain)
- EDNRA (endothelin receptor type A)
- FAM181B (family with sequence similarity 181 member B)
- FGD6 (FYVE, RhoGEF and PH domain containing 6)
- FHL1 (four and a half LIM domains 1)
- FURIN (furin, paired basic amino acid cleaving enzyme)
- HDAC9 (histone deacetylase 9)
- HTRA1 (HtrA serine peptidase 1)
- IGF2R (insulin like growth factor 2 receptor)
- LDLR (low density lipoprotein receptor)
- LPA (lipoprotein(a))
- MAT2A (methionine adenosyltransferase 2A)
- MIA3 (MIA SH3 domain ER export factor 3)
- MRPS6 (mitochondrial ribosomal protein S6)
- NBEAL1 (neurobeachin like 1)
- PCSK9 (proprotein convertase subtilisin/kexin type 9)
- PDGFD (platelet derived growth factor D)
- PHACTR1 (phosphatase and actin regulator 1)
- PHOSPHO1 (phosphoethanolamine/phosphocholine phosphatase 1)
- PLPP3 (phospholipid phosphatase 3)
- PSRC1 (proline and serine rich coiled-coil 1)
- TCF21 (transcription factor 21)
- TENT5A (terminal nucleotidyltransferase 5A)
- TRIB1 (tribbles pseudokinase 1)
- TTC29 (tetratricopeptide repeat domain 29)
- TTC32 (tetratricopeptide repeat domain 32)
- UNC5C (unc-5 netrin receptor C)
- ZNF652 (zinc finger protein 652)

Gene set: ICD10 chronic ischaemic heart disease I25
